Relations of Saccharomyces cerevisiae GLO1 in curated interaction databases, through Pathway Commons

GLO1 interacts with NAB2 (BioGRID) [PMID 19840948]; SRP54 (BioGRID) [PMID 21765803]; SSA2 (IntAct) [PMID 19536198].